isoleucine-tRNA ligase activity
Caenorhabditis elegans, Gene Ontology annotations

Catalysis of the reaction: L-isoleucine + ATP + tRNA(Ile) = L-isoleucyl-tRNA(Ile) + AMP + diphosphate + 2 H+.

Identifier: GO:0004822
Synonyms: isoleucyl-tRNA synthetase activity
Parent terms: is a aminoacyl-tRNA ligase activity
Aspect: molecular function
Evidence codes: IBA biological aspect of ancestor; IEA electronic annotation

Genes annotated directly (2):
- iars-1 (Isoleucine--tRNA ligase, cytoplasmic): enables, IEA; IBA
- iars-2 (isoleucine--tRNA ligase): enables, IEA; IBA
